CTD Gene-Chemical Interactions
Organism: Homo sapiens
Source: Harmonizome
Chemical-gene interactions curated from literature

CASR, CAT, PGD, SMN2, TYR (Amikacin; An amino cyclitol glycoside that is kanamycin A acylated at the N-1 position by a 4-amino-2-hydroxybutyryl group. (Chemical Entities of Biological Interest Ontology, CHEBI_2637))
MAP3K5, TXN2 (mito-carboxy proxyl)
CYP1B1, CYP3A4, CYP3A5, PRKCE, SHBG (droloxifene; A stilbenoid that has formula C26H29NO2. (Chemical Entities of Biological Interest Ontology, CHEBI_34731))
ABCB11, CRP, SLCO1B1 (rifamycin SV)
ADRB1, ADRB2, ADRB3, LEP, UCP1 (BRL 37344)
BAD, BCL2, BCL2L1, SOD1 (idoxifene)
ADPRH (ADP-ribosylarginine)
SLC22A3 (cyanine 863)
AR, GPT (BCG Vaccine)
AR, ESR1, ESR2, PPARA, SHBG (di-n-octyl phthalate; A 2-hydroxyisophthalic acid that has formula C24H38O4. (Chemical Entities of Biological Interest Ontology, CHEBI_34679))
ACHE, NR1I2 (Disulfoton; An organic thiophosphate that is the diethyl ester of S-[2-(ethylsulfanyl)ethyl] dihydrogen phosphorodithioate. (Chemical Entities of Biological Interest Ontology, CHEBI_38661))
AGTR2, EDNRB (Angiotensin II)
ADRA1A (Indoramin)
INS, MAPK1, MAPK3, PDGFRB (lercanidipine)
CYP1A1, CYP1B1 (2'-hydroxychalcone; A member of the class of chalcones that is trans-chalcone substituted by a hydroxy group at position 2'. (Chemical Entities of Biological Interest Ontology, CHEBI_27916))
HTR1B, HTR1D (BRL 15572)
PML, RARA, TERT (arsenic trisulfide)
CYP1A1, CYP2A, NR1I2 (Diflubenzuron; A benzoylurea insecticide that is urea in which a hydrogen attached to one of the nitrogens is replaced by a 4-chlorophenyl group, and a hydrogen attached to the other nitrogen is replaced bgy a 2,6-difluorobenzoyl group. (Chemical Entities of Biological Interest Ontology, CHEBI_34703))
HRAS (estradiol-3,4-quinone)
ABCB1 (zosuquidar trihydrochloride)
MUC16 (Contact Lens Solutions)
GSTA3, GSTM1, GSTM3 (1,2-dichloro-4-nitrobenzene)
IL6, TNF (Procaterol)
CES1 (delapril)
ALB (poly-N-4-vinylbenzyllactonamide)
CYP3A4, GSTP1, KCNA3, KCNH2, SLC22A2, TRPM2 (Econazole; A racemate composed of equimolar amounts of (R)- and (S)-econazole. Used (as its nitrate salt) to treat skin infections such as athlete's foot, jock itch, ringworm and other fungal skin infections. (Chemical Entities of Biological Interest Ontology, CHEBI_4754))
ADGRL1, ADGRL2, NRXN1, RAB3A (black widow spider venom)
SIGMAR1 (BD 1008)
IL13 (ilomastat)
ADRA2A, CFTR (Medetomidine)
